# RNA polymerase III preinitiation complex assembly

Organism: Candida albicans SC5314
Source: Gene Ontology annotations
Aspect: biological process
Evidence codes: IBA biological aspect of ancestor

The formation of a large multiprotein-DNA complex that self-assembles on a tRNA gene through the sequential recruitment of the general initiation factors that compose the preinitiation complex (PIC), (which includes BDP1, BRF1, TBP, TFIIIC in human). The PIC engages RNA polymerase III on its DNA template strand and sparks polymerization of the first few RNA nucleotides.

Genes annotated directly (1):
- CAALFM_CR01420WA (transcription factor TFIIIB subunit): involved in, IBA

Identifier: GO:0070898
Synonyms: RNA polymerase III transcription PIC biosynthesis; RNA polymerase III transcription PIC formation; RNA polymerase III transcriptional preinitiation complex assembly; RNA polymerase III transcriptional preinitiation complex formation
Parent terms: is a transcription preinitiation complex assembly; part of transcription initiation at RNA polymerase III promoter
